Gene list: lipid storage
Species: Homo sapiens
Database: Harmonizome dataset GO Biological Process Annotations 2015
Description: The accumulation and maintenance in cells or tissues of lipids, compounds soluble in organic solvents but insoluble or sparingly soluble in aqueous solvents. Lipid reserves can be accumulated during early developmental stages for mobilization and utilization at later stages of development. (Gene Ontology, GO_0019915)
Link: http://amigo.geneontology.org/amigo/term/GO:0019915
Set type: biological process

Genes (26):
- ACVR1C (activin A receptor type 1C)
- ANGPTL3 (angiopoietin like 3)
- APOA1 (apolipoprotein A1)
- B4GALNT1 (beta-1,4-N-acetyl-galactosaminyltransferase 1)
- BSCL2 (BSCL2 lipid droplet biogenesis associated, seipin)
- CAV1 (caveolin 1)
- CD36 (CD36 molecule (CD36 blood group))
- CIDEA (cell death inducing DFFA like effector a)
- CRY1 (cryptochrome circadian regulator 1)
- DGAT1 (diacylglycerol O-acyltransferase 1)
- DGAT2 (diacylglycerol O-acyltransferase 2)
- ENPP1 (ectonucleotide pyrophosphatase/phosphodiesterase 1)
- FFAR2 (free fatty acid receptor 2)
- FITM1 (fat storage inducing transmembrane protein 1)
- FITM2 (fat storage inducing transmembrane protein 2)
- GM2A (ganglioside GM2 activator)
- HEXB (hexosaminidase subunit beta)
- IL1B (interleukin 1 beta)
- NRIP1 (nuclear receptor interacting protein 1)
- PLIN2 (perilipin 2)
- PLIN5 (perilipin 5)
- PNPLA2 (patatin like domain 2, triacylglycerol lipase)
- SOAT1 (sterol O-acyltransferase 1)
- STAT5A (signal transducer and activator of transcription 5A)
- STAT5B (signal transducer and activator of transcription 5B)
- TNF (tumor necrosis factor)
